GO term: phosphatidylinositol phosphate biosynthetic process
Species: Arabidopsis thaliana
Database: Gene Ontology annotations
Description: The chemical reactions and pathways resulting in the formation of phosphatidylinositol phosphate.
Identifier: GO:0046854
Synonyms: phosphatidylinositol phosphate biosynthesis; PIP biosynthesis; PtdInsP biosynthesis
Parent terms: is a glycerophospholipid biosynthetic process
Child terms with annotated genes: phosphatidylinositol-3-phosphate biosynthetic process (10)
Aspect: biological process
Evidence codes: IBA biological aspect of ancestor; IDA direct assay; IEA electronic annotation

Genes annotated directly (8):
- VTC4 (Inositol monophosphatase family protein): involved in, IEA
- VPS34 (vacuolar protein sorting 34): involved in, IEA
- PI4K GAMMA 7 (phosphoinositide 4-kinase gamma 7): acts upstream of or within, IDA PMID:17880284 | involved in, IBA
- PI-4KBETA1 (phosphatidylinositol 4-OH kinase beta1): involved in, IEA; IBA
- ATPI4K ALPHA (Phosphatidylinositol 3- and 4-kinase family protein): involved in, IEA; IBA
- PI-4KBETA2 (phosphatidylinositol 4-OH kinase beta2): involved in, IEA; IBA
- AT1G51040 (Protein kinase superfamily protein): involved in, IEA
- PI4K GAMMA 4 (phosphoinositide 4-kinase gamma 4): acts upstream of or within, IDA PMID:17880284 | involved in, IBA

Genes annotated directly: involved in, IBA (23):
- PIP5K3 (1-phosphatidylinositol-4-phosphate 5-kinase 3)
- PIP5K4 (phosphatidyl inositol monophosphate 5 kinase 4)
- PIP5K5 (phosphatidylinositol- 4-phosphate 5-kinase 5)
- FAB1B (phosphatidylinositol-4-phosphate 5-kinase family protein)
- FAB1C (FORMS APLOID AND BINUCLEATE CELLS 1C)
- AT5G24240 (phosphatidylinositol 4-kinase gamma-like protein)
- PI4K GAMMA 1 (phosphoinositide 4-kinase gamma 1)
- FAB1D (FORMS APLOID AND BINUCLEATE CELLS 1A)
- AT1G26270 (Phosphatidylinositol 3- and 4-kinase family protein)
- PIP5K1 (phosphatidylinositol-4-phosphate 5-kinase 1)
- AT1G10900 (Phosphatidylinositol-4-phosphate 5-kinase family protein)
- AT5G64090 (hyccin)
- PIP5K9 (phosphatidyl inositol monophosphate 5 kinase)
- PIP5K2 (phosphatidylinositol-4-phosphate 5-kinase 2)
- FAB1A (1-phosphatidylinositol-3-phosphate 5-kinase FAB1A)
- PIPK10 (phosphatidylinositol phosphate kinase 10)
- AT1G13640 (Phosphatidylinositol 3- and 4-kinase family protein)
- PIPK11 (Phosphatidylinositol-4-phosphate 5-kinase, core)
- AT3G56600 (phosphatidylinositol 4-kinase gamma-like protein)
- AT5G21050 (hyccin)
- AT1G60890 (Phosphatidylinositol-4-phosphate 5-kinase family protein)
- PIP5K6 (Phosphatidylinositol-4-phosphate 5-kinase family protein)
- AT1G64460 (phosphatidylinositol 4-kinase gamma-like protein)

Further genes annotated to more specific terms (9):
- AT5G20840 (Phosphoinositide phosphatase family protein)
- AT3G43220 (Phosphoinositide phosphatase family protein)
- AT2G45990 (ribosomal RNA small subunit methyltransferase G)
- AT2G32760 (UV radiation resistance-associated protein)
- AT3G14205 (Phosphoinositide phosphatase family protein)
- 5PTASE11 (inositol polyphosphate 5-phosphatase 11)
- ATSAC1 (Phosphoinositide phosphatase family protein)
- AT1G17340 (Phosphoinositide phosphatase family protein)
- TOR (target of rapamycin)
